Brown-Vialetto-Van Laere syndrome 1
Homo sapiens, Alliance of Genome Resources disease annotations

A Brown-Vialetto-Van Laere syndrome that is characterized by progressive bulbar palsy with sensorineural deafness that has material basis in homozygous or compound heterozygous mutation in the C20ORF54 gene (SLC52A3) on chromosome 20p13.

Identifier: DOID:0080785
Synonyms: BVVLS1
Parent terms: is a Brown-Vialetto-Van Laere syndrome; is a autosomal recessive disease
Evidence codes: IAGP association of genotype and phenotype

Associated genes (1):
- SLC52A3 (solute carrier family 52 member 3): implicated, IAGP
